Organism: Homo sapiens
Source: ChEA3 tissue library, heart
Content: genes co-expressed with the factor in samples of this tissue

Co-expressed genes (300):
BRAT1, SREBF2, ANKZF1, PCSK4, AAMP, WDR6, DEAF1, ZNF775, KLHDC3, ERBB2, TRMU, MAGEF1, ZNF692, IFT140, TSPOAP1, OTUB1, MMP15, HDAC5, ZNF444, PTH1R, LRRC75B, MLST8, PAGR1, HDAC6, NISCH,
TLE6, ATG4B, CDK9, FBXO46, KMT5C, RHOT2, CLCNKB, TRAPPC6A, APBB1, PPP2R1A, PTOV1, SCRIB, TMEM94, EPHB3, POLRMT, TAF6L, RGS14, EXTL3, XAB2, TPI1, KAT2A, STRN4, DHRS13, PRCC, RTN4RL1,
DHX30, USP11, GPS1, MVB12A, PLD3, ZNF74, RHPN1, RAVER1, POLL, REPIN1, MIB2, PABPN1, PRKRIP1, CORO7, MATCAP1, KIF26A, PPP1R26, MED24, GTPBP3, MAN1C1, RECQL5, RTKN, CHERP, SPPL2B, H1-10,
IRF2BPL, GTF3C1, RAB40C, AKAP17A, SGSM3, SH3GLB2, RNPS1, GATA4, PIGQ, ANKRD16, PRRT4, ARHGAP45, PTDSS2, POLDIP3, ABCA7, SLC26A6, TMEM161A, ATP1A1, MAGED2, PDE6B, SLC26A11, PNMA8B, PRXL2B, CPSF1, FKBP8,
C1QTNF4, TCEA2, PGAM1, OBSL1, ARHGEF4, CTBP1, NT5C, ADRA2B, NEURL2, MAP1S, NT5C3B, ZSCAN18, INPPL1, PFKP, HCN4, TAB1, FBXO44, SCRN2, TAF6, SPATC1L, GRIPAP1, FARSA, CXXC1, NKX2-5, SIX5,
UNC5CL, CHCHD6, TMEM9, PIH1D1, ALDH4A1, ELAC2, UBE2L6, YBX2, NAT14, INTS1, WDR18, UBE2O, LRCH4, DPH7, SCMH1, ANO8, DHX34, HID1, ALDOA, DKKL1, LRRC14, RABL6, PCED1A, EHMT2, NELFA,
ADGRB2, PI4KAP2, MIF, PNMA3, USH1G, CCAR2, CCDC8, TOP3B, ID3, GABBR1, RRP7BP, GATA5, PRKAR1B, RIMS3, INPP5E, MUS81, CREM, SHD, NR2F6, PEMT, DUS1L, MAPK8IP3, ADAMTS13, RAB11FIP3, NELFCD,
LPCAT4, BAP1, PACS2, UBA1, SMTNL2, EBF4, SGSM2, ZBTB48, PRRC2A, LZTS2, TMEM129, SRCIN1, CABIN1, ATAD3A, ARRDC1, IRX4, TPRN, PLEKHH3, APEH, TNNI1, HK1, AGAP3, IL17D, STX16-NPEPL1, GET4,
RUSF1, TGIF2, GTF2IRD1, GRIA4, TBX2, REEP6, SLC25A39, C1orf159, OGDHL, DOK4, MUM1, BEX2, RGS12, PDXP, ZBTB17, SUGP2, PLPPR3, SAMD1, MAD1L1, PYGO2, EPHA8, ATXN7L2, SPSB4, SUPT5H, PUF60,
P4HTM, RADIL, TBL3, LRRC61, RHBDD3, SMARCB1, PPP6R1, PRDM16, ERI3, TRPC4AP, NELFB, RXRG, NOSIP, FGD1, CPS1, ATG16L2, GALT, PPOX, COQ8B, CHST10, ZNF446, STARD3, RNF31, TRABD, SAMD10,
SF3A2, ZNF517, PFKL, VARS2, GBA2, TELO2, PPP2R5D, COL18A1, CCS, CASP9, MKS1, GIGYF1, GAK, PANK4, CLK3, HMG20B, COASY, ZNF467, NECAB3, ZNF219, TRAPPC9, FANCE, FRAT1, ZSCAN1, VPS37D,
ENTREP1, GPI, RBM42, TECR, KATNB1, VCAM1, HDHD5, VPS16, NCKIPSD, KNDC1, ARPC1A, ZNF821, TUBG2, PBX4, PIDD1, FAAP100, ZC3H3, GGA1, TRMT2A, PI4KAP1, RFXANK, BAK1, GPX4, ADCK5, KCNN1

Transcription factor: AKAP8L (A-kinase anchoring protein 8 like)
